Organism: Homo sapiens
Source: Harmonizome dataset GO Biological Process Annotations 2023
Set type: biological process
Association: gene-biological process associations from curated gene annotations
Measurement: association by literature curation

Genes (76):
ADGRB1, AQP1, AZU1, BPI, CAMP, CHGA, CST11, CTSG, DEFA1, DEFA3, DEFA4, DEFA5, DEFA6, DEFB1, DEFB103A, DEFB104A, DEFB106A, DEFB107A, DEFB114, DEFB118, DEFB119, DEFB126, DEFB127, DEFB128, DEFB132,
DEFB135, DEFB4A, DMBT1, DROSHA, EHHADH, ELANE, F2, FCN2, GALP, GSDMD, H2BC11, H2BC12, HMGB2, IGHM, IL12B, IL23A, IL23R, IL6, IL6R, IRGM, LCE3A, LCE3B, LCE3C, LTF, LYPD8,
LYZ, MPEG1, MR1, NLRP10, NOS2, OPTN, PRB3, PYCARD, RARRES2, RNASE2, RNASE3, RNASE6, RNASE7, RNASE8, ROMO1, RPL30, RPS19, SELP, SERPINE1, SLC11A1, TLR4, TLR9, TNFRSF14, TREM1, TREM2,
UMOD

Gene list: defense response to Gram-negative bacterium
Reactions triggered in response to the presence of a Gram-negative bacterium that act to protect the cell or organism. (Gene Ontology, GO_0050829)
Link: http://amigo.geneontology.org/amigo/term/GO_0050829
